Resolution of D-loop Structures through Holliday Junction Intermediates
Homo sapiens, Harmonizome dataset Reactome Pathways 2024

Link: https://reactome.org/PathwayBrowser/#/R-HSA-5693568
Set type: pathway
Association: protein-pathway associations from curated pathways
Measurement: association by literature curation

Genes (35):
- ATM (ATM serine/threonine kinase)
- BARD1 (BRCA1 associated RING domain 1)
- BLM (BLM RecQ like helicase)
- BRCA1 (BRCA1 DNA repair associated)
- BRCA2 (BRCA2 DNA repair associated)
- BRIP1 (BRCA1 interacting DNA helicase 1)
- DNA2 (DNA replication helicase/nuclease 2)
- EME1 (essential meiotic structure-specific endonuclease 1)
- EME2 (essential meiotic structure-specific endonuclease subunit 2)
- EXO1 (exonuclease 1)
- FIGNL1 (fidgetin like 1)
- FIRRM (FIGNL1 interacting regulator of recombination and mitosis)
- GEN1 (GEN1 structure-specific endonuclease)
- KAT5 (lysine acetyltransferase 5)
- MRE11 (MRE11 double strand break repair nuclease)
- MUS81 (MUS81 structure-specific endonuclease subunit)
- NBN (nibrin)
- PALB2 (partner and localizer of BRCA2)
- RAD50 (RAD50 double strand break repair protein)
- RAD51 (RAD51 recombinase)
- RAD51AP1 (RAD51 associated protein 1)
- RAD51B (RAD51 paralog B)
- RAD51C (RAD51 paralog C)
- RAD51D (RAD51 paralog D)
- RBBP8 (RB binding protein 8, endonuclease)
- RMI1 (RecQ mediated genome instability 1)
- RMI2 (RecQ mediated genome instability 2)
- SEM1 (SEM1 26S proteasome subunit)
- SLX1A (structure-specific endonuclease subunit SLX1A)
- SLX4 (SLX4 structure-specific endonuclease subunit)
- SPIDR (scaffold protein involved in DNA repair)
- TOP3A (DNA topoisomerase III alpha)
- WRN (WRN RecQ like helicase)
- XRCC2 (X-ray repair cross complementing 2)
- XRCC3 (X-ray repair cross complementing 3)
